Organism: Homo sapiens
Source: Probes & Drugs

Targets (4):
- ADCK5 (aarF domain containing kinase 5): inhibitor; biochemical pActivity 5.88
- CDK4 (cyclin dependent kinase 4): inhibitor; biochemical pActivity 5.95
- GSK3A (glycogen synthase kinase 3 alpha): inhibitor; biochemical pActivity 6.28
- GSK3B (glycogen synthase kinase 3 beta): biochemical pActivity 7.8

Compound: SB-742609
